Macacine alphaherpesvirus 1 tegument serine/threonine protein kinase (gene: UL13)
Homo sapiens, Enrichr library Virus-Host PPI P-HIPSTer 2020

Set type: human proteins that interact, or are predicted to interact, with a virus or viral protein
Resource: http://phipster.org/

Genes (456):
CDK2, DIPK2A, CHEK1, MAST2, PAK4, NFKB1, STK32A, STAT1, INSR, DUSP10, CCND1, SIK1, GIN1, DCLK2, SIRT1, MAPK8IP3, CSNK1E, TEK, NIM1K, PRKY, CNPPD1, LILRB2, BRAF, STAT3, TP53,
MEF2A, MYLK, MAK, SHF, CCNYL1, PHLPP1, FGFR1, PLK4, PAK1, CDKN3, CDK8, ACVRL1, MAP3K5, SHANK3, CSNK1G1, PLK3, MAP2K6, PRKAR2A, CAMK2A, PXK, CDC7, PRKAR2B, CTDP1, CTR9, PDGFRB,
MAP2K3, SBK1, PRKCA, STK32C, ROR1, MAPK6, TEX14, CPNE7, CDK12, EPHA10, PSMD4, CCND2, AKT1, PRSS3, KDR, RIPK3, STK26, MAP3K3, RAB24, CDK4, NEK6, DCLK1, CLK3, STK4, PRKD3,
CTTNBP2, FGFR2, CDK9, STK31, PFKFB1, DIAPH1, ITGA4, CSNK1A1L, IRAK1, ILK, TTN, HSPA4, LMTK3, CCNB1, CIT, APP, PTK2B, CSNK1G3, CCNG2, PDPK1, CSNK1G2, STK25, ENAH, BRCA1, SQSTM1,
PKM, EML6, MATK, CABLES2, ITPR3, YWHAB, MAP2K7, ABL2, TRIM28, LRRK2, EIF4A3, PRKD2, EVL, PAICS, PRKACA, FLT1, PKN3, NEK7, CSK, ATM, SCYL1, PRKCI, JAK2, CAB39, PSMD1,
CSNK1A1, IRS1, EPHB2, MAPK15, MEF2C, SGK2, FN1, CDK13, PDE4D, ABL1, STK32B, PTK6, YWHAE, RSKR, CSNK2A3, SUMO1, MAP3K4, PTK2, STK11, ERBB2, MOK, HTATSF1, PKDCC, PNCK, EGFR,
ARHGAP23, BAG3, ADCK1, MAST4, CABLES1, BRSK2, MARCKS, STK33, PLEKHA7, PRKAB1, FASLG, RIPK4, CCNA1, PLK2, SCYL2, RPS6KA4, SUMO2, TNIK, DIPK1C, MAPK12, MAPK8, LYN, PRKCZ, MAPK3, SYK,
CLK4, MINK1, CDKL2, DIPK1A, CDK7, SCYL3, DAPK1, MARK3, ERBB3, MAP2K1, NEK9, IRS4, MARK4, MUSK, CSNK1D, MSN, DYRK1B, PSKH2, LCK, STK24, RAD23B, CCNL2, HSF5, MACF1, WASF1,
ELAVL1, TESK2, MAP3K1, TYK2, ATXN7, CCNG1, PASK, MYLK2, UBD, STKLD1, JAK3, BARD1, CSNK2A1, NEK3, PKN1, RPS6KL1, NOTCH1, PEAK3, PRKCE, KIT, ROCK2, VCAM1, IKBKB, CAMKK2, SRPK1,
SFN, PRKCD, SIK3, PTPN7, CELSR1, ESR1, CDK10, ULK4, MAP3K11, TGFBR1, COPB1, MAP3K8, SNCA, PKMYT1, YWHAG, CDK5, SMAD3, KANK4, DIPK1B, SBK3, OXSR1, YWHAZ, PTPRR, GRB2, TSSK3,
PAK2, CHEK2, PRKCG, PIM2, PDPK2P, VARS1, FGFR4, OMG, NEK8, CLK2, GRK4, NEK4, BMPR2, DIPK2B, CDKN2A, CDK1, GSK3A, CDK18, VCP, CDK5R2, RUNX1T1, EML5, SNRK, HCK, AXL,
CTNNB1, RAF1, CAPN1, RYK, HIPK1, MAP2K5, SRPK2, NEK10, ANKEF1, KCNAB1, AURKA, EZR, GSK3B, TSSK2, VRK3, GLIS3, MAP3K13, MAPK8IP1, CCND3, CCNT1, NRBP1, WEE2, MYLK4, GRK1, PRKACB,
CDC42BPG, AURKC, RBL1, RPL27A, CAMKV, BMX, PRKAR1B, PRKCH, ERN2, CCNE1, CDK11B, LATS1, STK40, RPS6KC1, TAP2, GRK5, PSKH1, DAPK2, DAPK3, IGF1R, MKNK1, HDAC1, ADCK5, BTK, TRIB2,
EPHA5, NUAK1, MALT1, STK39, EPHA6, GLI1, MYC, NDUFA9, MAP3K7, TSSK6, PRKAB2, PIM1, KSR2, ULK2, PLS3, HNRNPA2B1, ARHGEF11, NRBP2, FYN, ARHGEF4, TSSK1B, GRK7, MAPK7, PRKAA1, MARK2,
CCNB3, PIM3, BCR, IRAK4, LIMK1, ACVR2B, LTK, TTBK1, MAP4K1, CDK3, ACVR1C, GRK2, RET, ARAF, YES1, ATP1B1, SRMS, TSSK4, CCNP, MARK1, LY6G6F, MAPKAPK3, NEK5, ADGRG2, DDX3X,
FGFR3, CSNK2A2, MMS19, RPS6KA3, TEC, MAP3K10, RIOK3, MAPK4, MAPK14, CCNYL3, ITK, CD8A, TNK2, EP300, HIPK3, YWHAH, CAMKK1, UBR2, ERBB4, PCLO, SRC, ARHGAP32, EIF2AK2, DAAM1, COQ8A,
MAPKAPK5, PRKD1, CDK5R1, TRIB3, SBK2, PRKCB, PHKG2, PCK1, MAPKAPK2, MAP2K2, CDKL4, NLK, RPS6KB1, LILRB1, PDGFRA, PLK1, ADCK2, PRKCQ, TNK1, NPR1, SSH2, MAP3K14, STK3, DYRK1A, SGK3,
CCNA2, IRS2, CHUK, COBL, SGK1, USP39, MAP3K2, MAP3K19, MAPK1, PRKX, MYLK3, RIPK1, PDIK1L, TNNI3K, RPS6KA1, JAK1, PFAS, CAMK1D, HIPK4, KALRN, IKBKE, ADRB2, ALK, CDK14, ULK3,
CUL1, AAK1, PHKG1, YWHAQ, TBCK, RPS6KA2
